# Aplasia/Hypoplasia of the middle phalanx of the 2nd finger

Organism: Homo sapiens
Source: Human Phenotype Ontology gene annotations

Genes with this phenotype in their diseases (4):
- BMPR1B (bone morphogenetic protein receptor type 1B): brachydactyly type A2 (OMIM:112600); brachydactyly type A1D (OMIM:616849, 2/2); Brachydactyly type A2 (ORPHA:93396, occasional)
- GDF5 (growth differentiation factor 5): brachydactyly type A2 (OMIM:112600); Brachydactyly type A2 (ORPHA:93396, occasional)
- BMP2 (bone morphogenetic protein 2): brachydactyly type A2 (OMIM:112600); Brachydactyly type A2 (ORPHA:93396, occasional)
- BHLHA9 (basic helix-loop-helix family member a9): mesoaxial synostotic syndactyly with phalangeal reduction (OMIM:609432)

Further genes annotated to more specific terms (11):
INTU TBX5 NSDHL MYCN IFT140 RUNX2 SRCAP ZRSR2 ERF HOXD13 FIG4

Identifier: HP:0009568
Synonyms: Absent/hypoplastic middle phalanx of 2nd finger; Absent/small middle index finger bone; Absent/underdeveloped middle index finger bone; Hypoplastic/aplastic middle phalanx of index finger
Parent terms: is a Abnormality of the middle phalanx of the 2nd finger; is a Aplasia/Hypoplasia of the phalanges of the 2nd finger
Child terms with annotated genes: Absent middle phalanx of 2nd finger (3); Short middle phalanx of the 2nd finger (9)
